homologous chromosome movement towards spindle pole in meiosis I anaphase
Rattus norvegicus, Gene Ontology annotations

The directed movement of homologous chromosomes from the center of the spindle towards the spindle poles, mediated by the shortening of microtubules attached to the chromosomes, during meiosis I anaphase.

Identifier: GO:0051758
Synonyms: meiosis I, homologous chromosome movement towards spindle pole
Parent terms: is a meiotic chromosome movement towards spindle pole; part of homologous chromosome segregation
Aspect: biological process
Evidence codes: IEA electronic annotation; ISO sequence orthology

Genes annotated directly (1):
- Fmn2 (formin 2): involved in, IEA; ISO
